increased cellular asparagine level
Schizosaccharomyces pombe, PomBase single-locus phenotype annotations

A cell phenotype observed in the vegetative growth phase of the life cycle in which the amount of L-asparagine measured in a cell is higher than normal.

Identifier: FYPO:0006953
Synonyms: increased cellular asparagine level during vegetative growth; increased cellular L-asparagine level
Parent terms: is a increased level of substance in cell during vegetative growth
Child terms with annotated genes: increased vacuolar asparagine level (1)

Genes whose perturbation gives this phenotype (1):
- cwh43 (glycosylceramide biosynthesis protein): cwh43-G753R (amino_acid_mutation, Not assayed or wild type, Other) PMID:30072439

Further genes annotated to more specific terms (1):
avt3
